GO term: detection of chemical stimulus involved in sensory perception
Species: Drosophila melanogaster
Database: Gene Ontology annotations
Description: The series of events in which a chemical stimulus is received and converted into a molecular signal as part of sensory perception.
Identifier: GO:0050907
Synonyms: sensory detection of chemical stimulus; sensory detection of chemical stimulus during sensory perception; sensory perception, sensory detection of chemical stimulus; sensory perception, sensory transduction of chemical stimulus; sensory transduction of chemical stimulus; sensory transduction of chemical stimulus during sensory perception
Parent terms: is a detection of chemical stimulus; is a detection of stimulus involved in sensory perception; part of sensory perception of chemical stimulus
Child terms with annotated genes: detection of chemical stimulus involved in sensory perception of smell (79); detection of chemical stimulus involved in sensory perception of taste (62); detection of chemical stimulus involved in sensory perception of pain (5)
Aspect: biological process
Evidence codes: IEA electronic annotation; IEP expression pattern

Genes annotated directly (12):
- Ir21a (Ionotropic receptor 21a): involved in, IEP PMID:19135896; IEA
- Ir25a (Ionotropic receptor 25a): involved in, IEP PMID:19135896
- Ir31a (Ionotropic receptor 31a): involved in, IEP PMID:19135896; IEA
- Ir40a (Ionotropic receptor 40a): involved in, IEP PMID:19135896; IEA
- Ir64a (Ionotropic receptor 64a): involved in, IEP PMID:19135896; IEA
- Ir75a (Ionotropic receptor 75a): involved in, IEP PMID:19135896
- Ir75b (Ionotropic receptor 75b): involved in, IEP PMID:19135896
- Ir75c (Ionotropic receptor 75c): involved in, IEP PMID:19135896
- Ir75d (Ionotropic receptor 75d): involved in, IEP PMID:19135896; IEA
- Ir76a (Ionotropic receptor 76a): involved in, IEP PMID:19135896; IEA
- Ir8a (Ionotropic receptor 8a): involved in, IEP PMID:19135896
- Ir93a (Ionotropic receptor 93a): involved in, IEP PMID:19135896; IEA

Genes annotated directly: involved in, IEA (47):
- Ir100a (Ionotropic receptor 100a)
- Ir10a (Ionotropic receptor 10a)
- Ir11a (Ionotropic receptor 11a)
- Ir20a (Ionotropic receptor 20a)
- Ir41a (Ionotropic receptor 41a)
- Ir47a (Ionotropic receptor 47a)
- Ir48b (Ionotropic receptor 48b)
- Ir48c (Ionotropic receptor 48c)
- Ir51b (Ionotropic receptor 51b)
- Ir52a (Ionotropic receptor 52a)
- Ir52b (Ionotropic receptor 52b)
- Ir52c (Ionotropic receptor 52c)
- Ir52d (Ionotropic receptor 52d)
- Ir54a (Ionotropic receptor 54a)
- Ir56a (Ionotropic receptor 56a)
- Ir56b (Ionotropic receptor 56b)
- Ir56c (Ionotropic receptor 56c)
- Ir56d (Ionotropic receptor 56d)
- Ir60a (Ionotropic receptor 60a)
- Ir60b (Ionotropic receptor 60b)
- Ir60d (Ionotropic receptor 60d)
- Ir60e (Ionotropic receptor 60e)
- Ir62a (Ionotropic receptor 62a)
- Ir67a (Ionotropic receptor 67a)
- Ir67b (Ionotropic receptor 67b)
- Ir67c (Ionotropic receptor 67c)
- Ir68a (Ionotropic receptor 68a)
- Ir68b (Ionotropic receptor 68b)
- Ir7a (Ionotropic receptor 7a)
- Ir7b (Ionotropic receptor 7b)
- Ir7c (Ionotropic receptor 7c)
- Ir7d (Ionotropic receptor 7d)
- Ir7e (Ionotropic receptor 7e)
- Ir7f (Ionotropic receptor 7f)
- Ir7g (Ionotropic receptor 7g)
- Ir84a (Ionotropic receptor 84a)
- Ir85a (Ionotropic receptor 85a)
- Ir87a (Ionotropic receptor 87a)
- Ir92a (Ionotropic receptor 92a)
- Ir94a (Ionotropic receptor 94a)
- Ir94b (Ionotropic receptor 94b)
- Ir94c (Ionotropic receptor 94c)
- Ir94d (Ionotropic receptor 94d)
- Ir94e (Ionotropic receptor 94e)
- Ir94f (Ionotropic receptor 94f)
- Ir94g (Ionotropic receptor 94g)
- Ir94h (Ionotropic receptor 94h)

Further genes annotated to more specific terms (132):
Gr23a, Or22c, Or56a, Gr39a, Gr89a, Gr2a, Or85e, Or33c, Gr22a, Gr59c, Or85a, Or71a, Gr59f, Gr5a, Gr93c, Or74a, Or2a, Gr59a, Rh50, Gr21a, Or22a, ppk, Gr66a, Orco, Gr58b,
Or59b, Or23a, Ir76b, Gr22f, Or67c, Gr22e, Amt, ppk30, Or33b, Gr47b, Or63a, Or69a, Or42a, Or65c, Gr93d, acj6, Gr28a, Gr36c, Gr68a, Or98b, Or85c, TkR99D, Gr36a, Or88a, Gr93b,
Or49b, Gr32a, Gr59d, Or85f, Or35a, Gr9a, Or42b, ppk19, Gr59e, Or46a, Gr8a, Or45a, Gr64d, Gr63a, Gr43a, Gr64a, Gr92a, Or65a, Gr64b, Gr77a, Gr57a, Or19b, Gr85a, Or43b, Or7a,
Or67b, Or85d, Or22b, Or47a, alka, Or65b, Gr58c, OtopLa, Or67d, Or92a, Gr28b, Cam, TrpA1, Or49a, Gr39b, Or67a, Or83c, Or94a, CG42260, Gr47a, Or9a, Gr22c, Gr64c, Tmc, Gr64e,
Gr93a, Or47b, Or43a, Snmp1, Gr10a, ppk26, Or19a, Gr61a, Gr58a, Or1a, Or59a, norpA, Gr33a, Or83a, Or13a, Gr36b, Ac78C, Gr22b, Or98a, Gr22d, Gr64f, Or10a, Or33a, Or24a, Gr59b,
Or45b, Or59c, ATP8B, Or30a, Or82a, Or94b, Or85b
